maltose metabolic process
Aspergillus nidulans FGSC A4, Gene Ontology annotations

The chemical reactions and pathways involving the disaccharide maltose (4-O-alpha-D-glucopyranosyl-D-glucopyranose), an intermediate in the catabolism of glycogen and starch.

Identifier: GO:0000023
Synonyms: malt sugar metabolic process; malt sugar metabolism; maltose metabolism
Parent terms: is a disaccharide metabolic process
Child terms with annotated genes: maltose catabolic process (2)
Aspect: biological process
Evidence codes: IDA direct assay

Genes annotated directly (1):
- ANIA_08953 (protein agdB): acts upstream of or within, IDA PMID:11872475

Further genes annotated to more specific terms (2):
ANIA_04843 ANIA_10420
